Organism: Homo sapiens
Source: ChEA3 tissue library, endocrine glands
Content: genes co-expressed with the factor in samples of this tissue

Co-expressed genes (300):
MTCO1P4, AP001331.1, MTND1P5, CICP16, TMEM95, SAP18P3, MARK2P6, SMARCE1P3, FUT5, PABPN1L, RP4-764D2.1, KISS1, RP11-365D23.2, VN1R11P, OR5AU1, RP1-102G20.2, NUTM2E, CTD-2396E7.7, REC114, PPP1R2P6, FNDC7, GPR152, OGFOD1P1, EPHA6, MRPS15P1,
WASHC2C, MTCO2P4, CTB-60B18.10, POU4F3, SLC9A3P1, FOXD4L6, ST13P21, CTD-2623N2.3, PSMD1, SENP3, RP11-456P18.2, IQCJ, GHC-602D8.2, BICD1P1, SNX8, TNFRSF10D, REXO1L8P, AP5Z1, KRT8P29, TRIM64EP, RP11-727F15.14, SPATA2, KRT18P4, ASS1P12, GARIN5B,
SIGLEC18P, NDUFAF4P4, PGAM1P3, SLC25A44, NTF6A, MROH4P, NHLH1, OR2L2, RP11-779O18.2, IGHEP1, TEX28, RP11-1006G14.5, ATP6V1C1, SLC23A1, OTP, RP11-576N17.4, GALR2, NPTN, RP11-18B3.3, NUDT17, POU1F1, GOLT1A, CALHM4, WASHC5, WASHC2A,
RP11-1281K21.1, PAPOLB, TRHR, SLC10A5P1, RP11-430G17.1, FOXD4L1, RPL12P24, RP3-391O22.3, OR2L13, CDCP2, KIDINS220, FOXD4, MARK3P3, TMEM74, CCDC17, ATP6V1H, ZNF79, ATP6V0D1, SLC22A6, STPG3, APOBEC4, FREY1, RP11-339B21.8, ADAM11, KLRC3,
RP5-1065J22.4, MICU1, MEP1B, TEX13D, PDC, UAP1L1, SRSF3, DVL2, DCDC2C, CLK3P2, PAQR6, TSC1, LATS2, KDM5C, CHM, MCOLN1, SPATA25, FRG2EP, PPRC1, WDR26, LAMP1, CEP162, DLX2, RAB5CP2, CIAO2AP2,
LCE1B, CYCSP55, RP11-723O4.3, RP11-361M10.3, AP000648.6, RP1-102G20.4, RP1-186E20.1, RP11-14I17.1, TTC24, IL17C, RAB44, GTF2H1, SLC25A6P5, RP11-20I23.3, RP1-232L22__A.1, PKLR, PEA15, MAP3K19, MFRP, TAF2, AC079112.1, VHLL, OVGP1, DPPA2P2, TNKS2,
LINGO3, CLDN19, HSPE1P22, ATP6V0E1, SNX32, RP11-338C15.2, GNAT1, SPACA4, FBXO28, DUSP8, CCDC169-SOHLH2, VPS41, UBR5, FOXD3, LHX4, PGBP, REM2, LHB, WNT8B, ATG14, RP11-349G13.2, GET1P1, PRPS1P2, JPH3, VN1R13P,
RBM19, C8orf88, ZFYVE26, IMMP1LP3, SEC31B, LGALS8, RP11-417N10.3, NPM1P26, GLMP, REXO1L11P, THOC6, SLC35G6, OR10V2P, SACK1G, LZTFL1, RP11-382M14.1, IMPDH1P4, GOLGA6D, KYAT1, ZKSCAN8P2, RP1-138B7.4, GBA1, AFF4, RNF185, OSTM1,
AP000350.6, FNDC11, CHRM4, SLC12A6, RB1CC1, RP11-46A10.8, AMH, CLEC4A, RP11-468O2.1, RPS3AP2, RP3-461F17.1, TPTE2, RP5-934G17.6, SDAD1P1, TINCR, FAM209A, GS1-304P7.1, POMZP3, GOLGA6A, TCF24, REXO1L2P, ZFTRAF1, MARK2P17, TCEA1P4, CNTF,
LY96, CTD-3074O7.11, CLIC4P2, CD300LB, PPT1, PRDX3P3, AKAP17BP, CLCA3P, SLC9A3P3, RRP8, AEN, ZNF207, RP11-313I2.7, DIAPH3, VDAC2P4, ASXL2, TRIM60P19, DIP2B, CTB-179I1.1, SRSF10P1, EFCAB14P1, ASH1L, SLC7A5P1, CTNS, POU5F1P4,
TEAD1, CTSA, POU2F1, XRN1, ZBTB40, RP11-45M22.4, SHBG, MAP7D2, RP11-686D22.3, FLCN, RC3H2, SNAI1, AC005559.3, TEX10, SLC25A52, HEXB, HNRNPC, MFSD1, MAP1LC3B, ILDR2, RP11-29H23.5, GET3, GLA, PLD6, APC2,
KHDC4, DOHH, MXD1, TAS2R10, TUFT1, TAS2R9, RP11-278C7.1, CTD-2033A16.2, HELZ, PABPC1, TFAP2E, CBARP, HCFC1, ALOXE3, RP11-297K7.1, CCDC83, YY1AP1, COMMD9, CREB5, CYP2T3P, RP11-686D22.7, QSOX2, PCF11, SPNS1, TMEM235

Transcription factor: ATF4 (activating transcription factor 4)
